Disease: atrial standstill 1
Species: Homo sapiens
Database: Rat Genome Database disease ontology annotations
Description: A heart conduction disease that is characterized by a transient or permanent absence of electrical and mechanical atrial activity and that has material basis in coinheritance of a variant in the SCN5A gene in combination with a rare connexin-40 genotype.
Identifier: DOID:0080662
Synonyms: Atrial Cardiomyopathy with Heart Block; Atrial Standstill; Atrial Standstill 1, Digenic; ATRST1; familial cardiomyopathy with conduction disturbance
Parent terms: is a autosomal dominant disease; is a heart conduction disease; is a Atrial Dilation and Standstill; is a Heart Block
Evidence codes: EXP inferred from experiment; IAGP association of genotype and phenotype

Genes annotated directly (3):
- NPPA (natriuretic peptide A): EXP from CTD
- GJA5 (gap junction protein alpha 5): EXP from CTD; IAGP from OMIM; IAGP from ClinVar PMID:16790700; 5 more
- SCN5A (sodium voltage-gated channel alpha subunit 5): IAGP from ClinVar PMID:16188595
